Organism: Homo sapiens
Source: Gene Ontology annotations
Aspect: biological process
Evidence codes: IBA biological aspect of ancestor; IEA electronic annotation; IEP expression pattern; IMP mutant phenotype; ISS sequence or structural similarity

Genes annotated directly (10):
- SDC2 (syndecan 2): involved in, IBA
- TRAK2 (trafficking kinesin protein 2): involved in, IEA
- KLF7 (KLF transcription factor 7): acts upstream of or within, ISS
- MAP6 (microtubule associated protein 6): involved in, IMP PMID:24357581; IBA
- BTBD3 (BTB domain containing 3): involved in, ISS; IBA
- TRAK1 (trafficking kinesin protein 1): involved in, IEA
- ABITRAM (actin binding transcription modulator): involved in, ISS; IBA; IEA
- MAP2 (microtubule associated protein 2): involved in, IEP PMID:20846339
- BLOC1S6 (biogenesis of lysosomal organelles complex 1 subunit 6): involved in, IEA
- TMEM106B (transmembrane protein 106B): involved in, IMP PMID:24357581; IBA

Genes annotated directly: involved in, ISS (4):
CELSR2, MEF2A, DVL1, MINK1

Genes annotated directly: involved in, ISS; IEA (4):
CTNNA2, LRP4, FARP1, MAPK8IP2

Further genes annotated to more specific terms (24):
SEMA3A, TAOK2, PHACTR1, CHRNA7, NRP1, ZNF365, PAK3, EPHB3, DLG4, EPHB2, WASL, PTN, CDC42, EPHB1, DOCK10, WNT7A, CTNND2, DIP2A, SHANK1, SHANK3, PTEN, IGF2BP1, ARC, SULT4A1

GO term: dendrite morphogenesis
The process in which the anatomical structures of a dendrite are generated and organized.
Identifier: GO:0048813
Parent terms: is a neuron projection morphogenesis; part of dendrite development; part of cell morphogenesis involved in neuron differentiation
Child terms with annotated genes: dendritic spine morphogenesis (17); dendrite arborization (9); basal dendrite morphogenesis (3)
